GO term: MAML1-RBP-Jkappa- ICN1 complex
Species: Gallus gallus
Database: Gene Ontology annotations
Description: A protein complex that consists of the intracellular domain of Notch1 (ICN1), the DNA-binding transcription factor RBP-Jkappa, and the transcriptional coactivator Mastermind-like-1 (MAML1); the complex is involved in transcriptional activation in response to Notch-mediated signaling.
Identifier: GO:0002193
Synonyms: MAML1-CSL-ICN1; MAML1-CSL-Notch1 complex; MAML1-RBP-Jkappa-Notch1 complex
Parent terms: is a protein-containing complex
Aspect: cellular component
Evidence codes: IBA biological aspect of ancestor; IEA electronic annotation

Genes annotated directly (3):
- MAML1 (mastermind like transcriptional coactivator 1): part of, IEA
- NOTCH1 (notch 1): part of, IEA
- RBPJ (recombination signal binding protein for immunoglobulin kappa J region): part of, IBA; IEA
